Organism: Homo sapiens
Source: Harmonizome dataset GeneRIF Biological Term Annotations
Set type: biological term
Association: gene-biological term associations from literature-supported statements describing functions of genes
Measurement: association by literature curation

Genes (27):
ABCA4, CCL2, DRD2, EPHX1, EYA1, FGFR1, FLT1, FLT4, FOS, FOXE1, GRHL3, GSTP1, IRF6, KDR, MAFB, MIP, MSX1, MTHFR, MYH9, NAT2, NECTIN1, PAK1IP1, SKI, SPECC1L, SUMO1,
TP63, ZNF385B

Gene list: orofacial
